Organism: Homo sapiens
Source: Enrichr library ARCHS4 Kinases Coexp
Set type: genes whose expression correlates most with the named gene across public RNA-seq samples
Resource: http://amp.pharm.mssm.edu/archs4

Genes (299):
ABCB9, ABCC13, AC005176.2, AC007325.1, AC016712.1, AC083899.1, AC092646.2, AC103563.4, AC110926.4, AC111200.2, AC141586.5, AC156455.2, ACER1, ACKR2, ACTG1P9, ADGRD2, AFG2A, AKIP1, AKR1B1P7, AL049794.1, AL365202.1, AMD1P4, AP006285.1, AP006285.2, AP1S3,
AP3B2, AP4S1, APOC1P1, ASB18, ASB3, ASLP1, ATP1A4, BLM, BLOC1S5, C12orf76, C1orf167, C2orf81, C2orf92, C4orf36, C6orf62, C9orf85, CA5B, CABP4, CAMLG, CASP2, CATIP, CATSPER2, CATSPERB, CATSPERG, CCDC30,
CCDC62, CCT6A3P, CD34, CDH7, CEACAM19, CEACAM22P, CFAP68, CFAP74, CFAP92, CFAP97D1, CFL1P1, CH17-472G23.2, CIBAR1P2, CLLU1, CNOT9, CNTD1, COX18, CPLX4, CRBN, CRX, CTB-134H23.3, CTC-281F24.3, CTD-2521M24.4, CTD-2554C21.2, CYP20A1,
CYP3A43, CYSLTR2, DHFR2, DHODH, DMAC2L, DNAJC18, DNM1P46, DOC2GP, DRC8, DYNAP, EFCAB3, EFCAB6, EIF3EP2, EIF4A1P7, EMC4, EPM2AIP1, EPS15P1, ETFBKMT, ETNK1, F2RL3, FBXO48, FBXW10, FER1L5, FFAR4, FLJ42102,
FRMPD3, GAS2, GLIPR1L2, GRM6, GRM7, GTF2IP7, GYG2P1, H3-3B, HACE1, HCAR1, HERPUD1, HINFP, HMGB1P8, HSP90AB2P, HTR7P1, HYPK, IAH1, IARS2P1, IGHV3-13, INGX, INVS, IQCH, IZUMO2, KB-1980E6.2, KCP,
KIR3DX1, KLF10, KLF7P1, LA16C-431H6.6, LDHAL6CP, LGMNP1, LGSN, LHFPL5, LRMDA, LRRC36, LRRC74B, LRTM1, MAS1, MDS2, MED31, MEIS1, METTL22, MIER1, MLLT10P1, MOGAT3, MORN3, MTND4P30, NOS2P3, NPAP1, NPFFR1,
NPHP3, NPY6RP, NUGGC, OLA1P3, OPRM1, OR11A1, OR7D2, OTUD6A, P2RX5-TAX1BP3, PABPC1P11, PANO1, PAX4, PCDHA9, PCDHB1, PCDHGA10, PDE4C, PNLIPP1, POLN, POLR2J2, PPIP5K2, PPP5D1P, PRDM5, PRR19, PRSS2, PRSS27,
PSPN, PTGES3L, PTGES3L-AARSD1, PTTG1P1, RAD51D, RAD52, RASGEF1B, RBBP4P1, RGPD5, RHBG, RNF2, RNF222, RP1-217P22.2, RP11-111M22.2, RP11-113C12.2, RP11-124L9.1, RP11-139K1.2, RP11-157L3.11, RP11-15G8.1, RP11-16E23.4, RP11-208P4.1, RP11-214K3.25, RP11-217O12.1, RP11-231P20.2, RP11-244E17.1,
RP11-24B13.2, RP11-266L9.1, RP11-307A17.2, RP11-333E13.4, RP11-33B1.1, RP11-386I23.1, RP11-397G17.1, RP11-435I10.4, RP11-44F14.1, RP11-455G16.1, RP11-551L14.4, RP11-552O4.2, RP11-586D19.1, RP11-58E21.1, RP11-730A19.5, RP11-778D9.4, RP11-820K3.3, RP11-99A14.1, RP13-198D9.4, RP4-635E18.9, RP5-1000K24.2, RP5-1063M23.3, RP5-1198O20.5, RPL3P2, RPL7P52,
RPS4XP18, RRN3P1, RSPH10B, RSPH10B2, RSU1P2, RXFP1, SEC31A, SF3A3P1, SGK3, SH2D3A, SIGLEC11, SIGLEC8, SLC25A40, SLC25A45, SLC25A46, SLC30A2, SPAAR, SPATA21, SPATA6L, STK32B, STMND1, STOML1, TAF1L, TAF8, TBXA2R,
TCAM1P, TCTN2, TIPE3, TLCD2, TMEM105, TMEM116, TMEM213, TMEM68, TOPORS, TRAPPC2, TRBVB, TRGV4, TRIM73, TRMT10B, TRPV3, TXNL1, UBE2Q2P2, USE1, USHBP1, VENTXP4, VWA5B1, WASHC2EP, WDR83, XAGE5, XKR5,
YPEL5P2, YWHAQP5, ZBTB8B, ZCWPW2, ZMYM5, ZNF137P, ZNF250, ZNF292, ZNF430, ZNF527, ZNF550, ZNF662, ZNF665, ZNF684, ZNF701, ZNF713, ZNF716, ZNF774, ZNF829, ZNF835, ZNF891, ZNF969P, ZNF99, ZYG11A

Set: GRK7 human kinase ARCHS4 coexpression
